# GO0033147 negative regulation of intracellular estrogen receptor signaling pathway

Organism: Mus musculus
Source: miEAA, miRWalk GO mature

microRNAs (1):
- mmu-miR-15a-5p
